# autosomal dominant isolated macrothrombocytopenia 2

Organism: Rattus norvegicus
Source: Rat Genome Database disease ontology annotations
Evidence codes: ISO sequence orthology

A thrombocytopenia that is characterized by the finding of low platelet numbers and abnormally large platelets with irregular shapes that has material basis in heterozygous mutation in the TUBA8 gene on chromosome 22q11.

Genes annotated directly (1):
- Tuba8 (tubulin, alpha 8): ISO from OMIM; ISO from ClinVar PMID:18414213

Identifier: DOID:0060995
Synonyms: Isolated Macrothrombocytopenia 2, Autosomal Dominant; MACTHC2; TUBA8-RELATED CONDITION
Parent terms: is a autosomal dominant disease; is a Isolated Macrothrombocytopenia
